ZNF175 (zinc finger protein 175)
Homo sapiens, ChEA3, Enrichr query co-occurrence library

Content: the 300 genes that most often appear with the factor in gene lists submitted for enrichment analysis

Co-occurring genes (299):
EGR1, HOOK2, BHLHE40, NCOA3, PXDN, DPYSL2, DLEC1, DDIT4, CTDSP2, LRIG1, POLR1G, GNPDA1, SERPINB8, ID3, FOS, JUN, CCNG2, PDPK1, JUNB, CPA4, KLHL24, TXNIP, CD44, CXCL10, CITED2,
FGFR1, F2R, GDF15, PRKCSH, COLEC11, THBS1, NR2F2, ARID5B, CELSR1, VEGFA, BIRC3, ITPR1, DHX8, CDC42EP3, ADD3, LCOR, BCL6, HHAT, ATF3, HOOK1, SLC2A3, FANCA, ARRDC3, IGFBP5, POPDC1,
MELTF, CCND1, NRP1, DUSP6, CREBRF, SLC40A1, VSIG2, FZD9, TIMP1, IRS2, AKAP12, PIK3R1, HBEGF, MRTFA, SOCS2, PLPPR3, PIGU, CCN2, CDKN1A, GADD45B, ZMYND8, TRAF3, INSIG1, MYCBP2, STARD13,
TCF7L2, AHNAK, STAT1, HECA, ID1, DDR2, EMP1, SMAD3, ABCA1, KLF2, TIMP3, DUSP12, BCL2, SAMD9L, PHLDA1, SMAD7, DUSP5, ID2, KLF6, SLC22A5, SERPINE1, GEM, CPEB4, GATD3, TP53INP1,
GBP4, KLF4, SGK1, BCL3, ANTXR1, ATXN1, SLC2A1, GADD45A, RAB27B, IRS1, PDGFC, CADPS2, AURKB, CCL2, SOS1, CYP1B1, FN1, ERRFI1, ARRDC4, HMOX1, MEF2C, VCAN, FBXO32, FBN1, IL7R,
NIBAN1, PTGS2, FRMD4A, ZMAT3, FOSL2, FOSB, XAF1, SRCAP, MYC, SLC38A2, EFNA2, ZFP36, ENC1, KCTD12, MAP3K8, ASNS, OSER1, ANGPTL4, ARHGAP18, GOLPH3L, ABCB1, KLF9, POLR1B, KRCC1, TSC22D3,
WSB1, MBNL2, TSC22D1, SOCS3, RORA, LDLR, TNFAIP3, SOX4, FAM43A, FEM1C, NABP1, ICAM1, ADAMTS1, HEY1, CCN1, NFIA, PKN1, GJA1, SATB1, NREP, CAVIN2, SEMA3C, DUSP4, UACA, HIVEP2,
STC2, ZFP36L1, NR4A2, MXD1, SSBP2, CLU, MAP4K5, ADM, IER3, FLNB, ITGA6, FAT4, SLFN5, RHOB, AHR, BRIP1, IFIT2, LFNG, RGS2, PAG1, MCL1, S1PR1, IFI44L, NOTCH1, TNFSF10,
C1D, ARHGEF3, ZEB1, GSN, ZNF292, HIPK2, MLF2, UBASH3B, FYN, EGR3, SMIM29, ANXA1, CPED1, ITM2C, ATP2B4, CDK6, SORL1, UNC5B, FZD2, ALCAM, KLF7, ANTXR2, SERTAD1, SLC7A5, PCDHB16,
LGALS3BP, TRIB1, PFKFB3, PLAU, INSIG2, PBX1, KDM3A, TRIB2, KCNMA1, CXCL8, RGS16, IFIH1, GBP2, GNG11, IRF2BP2, IL6ST, NDRG1, NFKBIZ, PMAIP1, PDE4DIP, GUCY1B1, PDE4B, CCND2, CSRNP1, PRDM1,
TRPS1, ZNF585A, YOD1, ZFP30, CHD9, HDAC9, ZNF91, TSPAN5, NFIB, CXXC1, PLOD2, ITGA2, AKR1C3, ATOSA, CXCR4, SLC20A1, RIGI, NT5E, NF1, MMD, EDN1, LOX, CIRBP, IL1R1, ZBTB41,
TFPI, JAG1, DNAJB4, KIT, CAV1, TNS3, IFIT3, KLF12, HSPB1, ZNF260, TGFBI, LGALS1, ZNF608, NR4A1, G0S2, TGM2, OAS2, FSCN1, HSPH1, NUPR1, PGAP3, ST6GAL1, DPYSL3, BHLHE41
